Relations of Homo sapiens PHC3 in MSigDB transcription factor motif sets, through Pathway Commons

PHC3 has its expression controlled by ARNT; ELK1; HLF; KAT2B; MYC; NRF1; YY1.